# glycerophosphate shuttle (GO:0006127)

Organism: Homo sapiens
Source: miEAA, GO Annotations indirect mature

microRNAs (6):
hsa-miR-1-3p, hsa-miR-206, hsa-miR-21-5p, hsa-miR-30a-5p, hsa-miR-335-5p, hsa-miR-877-3p
